microRNA set: Stxbp1
Species: Mus musculus
Database: miEAA, miRTarBase mature

microRNAs (3):
mmu-miR-340-5p, mmu-miR-362-5p, mmu-miR-758-3p
